microRNA set: CUGGUGG
Species: Homo sapiens
Database: miEAA, miRBase Seed family mature

microRNAs (1):
- hsa-miR-4456
